GO term: cortical actin cytoskeleton organization
Species: Nakaseomyces glabratus CBS 138
Database: Gene Ontology annotations
Description: A process that is carried out at the cellular level which results in the assembly, arrangement of constituent parts, or disassembly of actin-based cytoskeletal structures in the cell cortex, i.e. just beneath the plasma membrane.
Identifier: GO:0030866
Synonyms: actin cortex stabilization; cortical actin cytoskeleton organisation; cortical actin cytoskeleton stabilization
Parent terms: is a actin cytoskeleton organization; is a cortical cytoskeleton organization
Child terms with annotated genes: actin cortical patch assembly (2); actin cortical patch organization (7); actomyosin contractile ring organization (12)
Aspect: biological process
Evidence codes: IEA electronic annotation

Genes annotated directly (3):
- ROM2 (Rho family guanine nucleotide exchange factor ROM2): acts upstream of or within, IEA
- CBK1 (serine/threonine protein kinase CBK1): acts upstream of or within, IEA
- CAGL0K07095g: acts upstream of or within, IEA

Further genes annotated to more specific terms (14):
CAGL0B02035g, CAGL0F07491g, CAGL0G09735g, CAGL0G10065g, CAGL0H00891g, CAGL0H10516g, CAGL0I09064g, CAGL0K02783g, CAGL0K03487g, CAGL0L07788g, CAGL0L08338g, CAP2, COF1, PFY1
